Organism: Homo sapiens
Source: Enrichr library PFOCR Pathways 2023
Set type: genes read from a pathway figure of a published paper
Resource: https://pfocr.wikipathways.org/

Genes (13):
- TP53 (tumor protein p53)
- FITM2 (fat storage inducing transmembrane protein 2)
- STAT3 (signal transducer and activator of transcription 3)
- IFNG (interferon gamma)
- GAST (gastrin)
- JAK2 (Janus kinase 2)
- FOS (Fos proto-oncogene, AP-1 transcription factor subunit)
- KCTD12 (potassium channel tetramerization domain containing 12)
- BAD (BCL2 associated agonist of cell death)
- TNFSF10 (TNF superfamily member 10)
- JUN (Jun proto-oncogene, AP-1 transcription factor subunit)
- MTOR (mechanistic target of rapamycin kinase)
- SERPING1 (serpin family G member 1)

Gene set: PMC6744284 F6
Study: PMC6744284
